# TMED2-DT

Organism: Homo sapiens
Source: Enrichr library lncHUB lncRNA Co-Expression
Set type: genes whose expression correlates most with the named gene across public RNA-seq samples
Resource: https://amp.pharm.mssm.edu/lnchub/

Genes (100):
ACBD3, ALDH18A1, ARCN1, B3GALNT2, B3GALT9, BHLHA15, CANT1, CCNC, CHMP4C, COPB1, COPB2, COPG1, CSNK2A3, DDOST, DNAJC3, DPAGT1, EIF2AK3, EIF2S3B, ENTPD7, ERGIC1, ERICH6B, ERLEC1, ESRP1, FAM120A2P, GANAB,
GCN1, GFPT1, GMCL2, GNPNAT1, GOLGA5, GOLPH3, GORASP2, GRHL2, GSKIP, GTF2H3, HARBI1, HDLBP, HNRNPF, HYOU1, IARS1, IDE, KDELR2, LMAN1, LRRC59, LYPLA1, MAGT1, MARS2, MFSD11, MGAT2, MISFA,
MMADHC, MROH8, MRPL49, NUDT4B, P4HB, PDIA4, PDIA6, PDXDC1, PGAM5, PGM3, PI4K2B, PIGO, PYCR1, RPEL1, RPLP0, SCYL2, SEC23B, SEC23IP, SEC24A, SEC24D, SEC61A1, SERP1, SLC30A5, SLC30A6, SLC33A1,
SLC35A2, SLC35E1, SLC67A2, SLC9B1, SND1, SPDYA, SPTLC1, SPTY2D1, SSR3, STT3A, SURF4, SYNGR2, TBC1D31, TBL2, TFB2M, TM9SF2, TMED2, TMED7-TICAM2, TMEM39A, TMEM87B, TRUB1, UBE3C, ZFAND1, ZFP64, ZNF468
